Organism: Homo sapiens
Source: Gene Ontology annotations
Aspect: cellular component
Evidence codes: IBA biological aspect of ancestor; IDA direct assay; IEA electronic annotation; IMP mutant phenotype; ISS sequence or structural similarity; NAS non-traceable author statement; TAS traceable author statement

Genes annotated directly (42):
- BBLN (bublin coiled coil protein): colocalizes with, IMP PMID:33857431
- BFSP1: is active in, IBA | located in, TAS PMID:9628810; ISS; IEA
- BFSP2: is active in, IBA | located in, TAS PMID:9628810; ISS; IEA
- CLIP1 (CAP-Gly domain containing linker protein 1): located in, TAS PMID:1600942
- DES (desmin): colocalizes with, IEA | is active in, IBA | located in, TAS PMID:9736733; IEA
- DSP (desmoplakin): colocalizes with, IBA; IEA; ISS PMID:16917092
- GFAP (glial fibrillary acidic protein): is active in, IBA | located in, TAS PMID:2740350; IEA
- HLA-DRB1 (major histocompatibility complex, class II, DR beta 1): located in, TAS PMID:1281771
- INA: is active in, IBA | located in, IEA
- KRT10 (keratin 10): located in, NAS PMID:2459124
- KRT14 (keratin 14): located in, IDA PMID:10852826
- KRT15 (keratin 15): located in, TAS PMID:2580298
- KRT16 (keratin 16): located in, NAS PMID:2451124; IEA
- KRT18 (keratin 18): located in, IDA PMID:10852826; TAS PMID:2434380; IEA
- KRT19 (keratin 19): located in, TAS PMID:2448790
- KRT2 (keratin 2): located in, TAS PMID:1380918
- KRT20 (keratin 20): located in, NAS PMID:8359595
- KRT3 (keratin 3): located in, NAS PMID:9171831
- KRT31 (keratin 31): located in, TAS PMID:9405442
- KRT4 (keratin 4): located in, NAS PMID:2452170
- KRT5 (keratin 5): located in, IDA PMID:10852826; TAS PMID:7520042
- KRT6C (keratin 6C): located in, NAS PMID:9054461
- KRT7 (keratin 7): located in, NAS PMID:2415537
- KRT75 (keratin 75): part of, IDA PMID:15086549
- KRT76 (keratin 76): located in, NAS PMID:1282112
- KRT8 (keratin 8): located in, IDA PMID:10852826; IEA
- KRT80 (keratin 80): located in, IDA PMID:20843789
- LMNA (lamin A/C): located in, TAS PMID:8344919
- MICAL1 (microtubule associated monooxygenase, calponin and LIM domain containing 1): located in, NAS PMID:11827972
- NCKIPSD (NCK interacting protein with SH3 domain): located in, NAS PMID:10619843
- NEFL (neurofilament light chain): is active in, IBA | located in, IEA
- NEFM (neurofilament medium chain): is active in, IBA | located in, IEA
- NES (nestin): is active in, IBA | located in, NAS PMID:9917366; IEA
- PKP1 (plakophilin 1): located in, TAS PMID:7527055
- PKP2 (plakophilin 2): located in, ISS; IEA
- PNN (pinin, desmosome associated protein): located in, TAS PMID:10809736
- PRPH (peripherin): located in, TAS PMID:1378416; IEA
- RTN2 (reticulon 2): located in, ISS
- SLC1A4 (solute carrier family 1 member 4): located in, ISS; IEA
- SYNM (synemin): is active in, IBA | located in, NAS PMID:11353857; IDA PMID:11737198; IEA
- TLK2 (tousled like kinase 2): located in, IDA PMID:10455159
- VIM (vimentin): is active in, IBA | located in, IDA PMID:11889032; IDA PMID:29496907; IEA

Genes annotated directly: colocalizes with, IBA (6):
- EVPL (envoplakin)
- DST (dystonin)
- MACF1 (microtubule actin crosslinking factor 1)
- PPL (periplakin)
- PLEC (plectin)
- EPPK1 (epiplakin 1)

Genes annotated directly: located in, IEA (6):
- ADORA2A (adenosine A2a receptor)
- EIF6 (eukaryotic translation initiation factor 6)
- GJA1 (gap junction protein alpha 1)
- JUP (junction plakoglobin)
- MNS1 (meiosis specific nuclear structural 1)
- SYNC

Further genes annotated to more specific terms (111):
- CASP14 (caspase 14)
- CLDN11 (claudin 11)
- CSNK1A1 (casein kinase 1 alpha 1)
- DLGAP2 (DLG associated protein 2)
- DMD (dystrophin)
- DYRK1A (dual specificity tyrosine phosphorylation regulated kinase 1A)
- FBF1 (Fas binding factor 1)
- GPER1 (G protein-coupled estrogen receptor 1)
- HTR2A (5-hydroxytryptamine receptor 2A)
- KRT1 (keratin 1)
- KRT12 (keratin 12)
- KRT13 (keratin 13)
- KRT17 (keratin 17)
- KRT23 (keratin 23)
- KRT24 (keratin 24)
- KRT25 (keratin 25)
- KRT26 (keratin 26)
- KRT27 (keratin 27)
- KRT28 (keratin 28)
- KRT32 (keratin 32)
- KRT33A (keratin 33A)
- KRT33B (keratin 33B)
- KRT34 (keratin 34)
- KRT35 (keratin 35)
- KRT36 (keratin 36)
- KRT37 (keratin 37)
- KRT38 (keratin 38)
- KRT39 (keratin 39)
- KRT40 (keratin 40)
- KRT6A (keratin 6A)
- KRT6B (keratin 6B)
- KRT71 (keratin 71)
- KRT72 (keratin 72)
- KRT73 (keratin 73)
- KRT74 (keratin 74)
- KRT77 (keratin 77)
- KRT78 (keratin 78)
- KRT79 (keratin 79)
- KRT81 (keratin 81)
- KRT82 (keratin 82)
- KRT83 (keratin 83)
- KRT84 (keratin 84)
- KRT85 (keratin 85)
- KRT86 (keratin 86)
- KRT87P (keratin 87, pseudogene)
- KRT9 (keratin 9)
- KRTAP1-1 (keratin associated protein 1-1)
- KRTAP1-3 (keratin associated protein 1-3)
- KRTAP1-4 (keratin associated protein 1-4)
- KRTAP1-5 (keratin associated protein 1-5)
- KRTAP10-1 (keratin associated protein 10-1)
- KRTAP10-10 (keratin associated protein 10-10)
- KRTAP10-11 (keratin associated protein 10-11)
- KRTAP10-12 (keratin associated protein 10-12)
- KRTAP10-2 (keratin associated protein 10-2)
- KRTAP10-3 (keratin associated protein 10-3)
- KRTAP10-4 (keratin associated protein 10-4)
- KRTAP10-5 (keratin associated protein 10-5)
- KRTAP10-6 (keratin associated protein 10-6)
- KRTAP10-7 (keratin associated protein 10-7)
- KRTAP10-8 (keratin associated protein 10-8)
- KRTAP10-9 (keratin associated protein 10-9)
- KRTAP11-1 (keratin associated protein 11-1)
- KRTAP12-1 (keratin associated protein 12-1)
- KRTAP13-1 (keratin associated protein 13-1)
- KRTAP13-2 (keratin associated protein 13-2)
- KRTAP16-1 (keratin associated protein 16-1)
- KRTAP2-1 (keratin associated protein 2-1)
- KRTAP2-2 (keratin associated protein 2-2)
- KRTAP2-3 (keratin associated protein 2-3)
- KRTAP2-4 (keratin associated protein 2-4)
- KRTAP24-1 (keratin associated protein 24-1)
- KRTAP25-1 (keratin associated protein 25-1)
- KRTAP26-1 (keratin associated protein 26-1)
- KRTAP27-1 (keratin associated protein 27-1)
- KRTAP29-1 (keratin associated like protein 29-1)
- KRTAP3-1 (keratin associated protein 3-1)
- KRTAP3-2 (keratin associated protein 3-2)
- KRTAP3-3 (keratin associated protein 3-3)
- KRTAP4-1 (keratin associated protein 4-1)
- KRTAP4-11 (keratin associated protein 4-11)
- KRTAP4-12 (keratin associated protein 4-12)
- KRTAP4-16 (keratin associated protein 4-16)
- KRTAP4-2 (keratin associated protein 4-2)
- KRTAP4-3 (keratin associated protein 4-3)
- KRTAP4-4 (keratin associated protein 4-4)
- KRTAP4-5 (keratin associated protein 4-5)
- KRTAP4-6 (keratin associated protein 4-6)
- KRTAP4-7 (keratin associated protein 4-7)
- KRTAP4-8 (keratin associated protein 4-8)
- KRTAP4-9 (keratin associated protein 4-9)
- KRTAP5-11 (keratin associated protein 5-11)
- KRTAP9-2 (keratin associated protein 9-2)
- KRTAP9-3 (keratin associated protein 9-3)
- KRTAP9-4 (keratin associated protein 9-4)
- KRTAP9-6 (keratin associated protein 9-6)
- KRTAP9-7 (keratin associated protein 9-7)
- KRTAP9-9 (keratin associated protein 9-9)
- LDLRAP1 (low density lipoprotein receptor adaptor protein 1)
- LMNB1 (lamin B1)
- LMNTD2 (lamin tail domain containing 2)
- LOC100653049 (keratin, type I cuticular Ha4)
- LOC100996750 (keratin-associated protein 4-7)
- NARF (nuclear prelamin A recognition factor)
- NEFH (neurofilament heavy chain)
- NRP1 (neuropilin 1)
- SACK1H (scaffolding CK1 anchoring protein H)
- SHANK2 (SH3 and multiple ankyrin repeat domains 2)
- TCHP
- UPP2 (uridine phosphorylase 2)
- VMAC

GO term: intermediate filament
A cytoskeletal structure that forms a distinct elongated structure, characteristically 10 nm in diameter, that occurs in the cytoplasm of eukaryotic cells. Intermediate filaments form a fibrous system, composed of chemically heterogeneous subunits and involved in mechanically integrating the various components of the cytoplasmic space. Intermediate filaments may be divided into five chemically distinct classes: Type I, acidic keratins; Type II, basic keratins; Type III, including desmin, vimentin and others; Type IV, neurofilaments and related filaments; and Type V, lamins.
Identifier: GO:0005882
Parent terms: is a polymeric cytoskeletal fiber; part of intermediate filament cytoskeleton
Child terms with annotated genes: lamin filament (5); neurofilament (12); keratin filament (116); type III intermediate filament (3)
